Organism: Homo sapiens
Source: miEAA, GO Annotations indirect mature

microRNAs (122):
hsa-miR-4668-3p, hsa-miR-7849-3p, hsa-miR-4460, hsa-miR-548h-5p, hsa-miR-548y, hsa-miR-548ad-5p, hsa-miR-365a-3p, hsa-miR-548aq-3p, hsa-miR-6514-5p, hsa-miR-30d-5p, hsa-miR-4653-3p, hsa-miR-1227-3p, hsa-miR-548i, hsa-miR-3064-5p, hsa-miR-6869-5p, hsa-miR-548ar-5p, hsa-miR-101-3p, hsa-miR-548d-5p, hsa-miR-548ae-5p, hsa-miR-548h-3p, hsa-miR-664a-5p, hsa-miR-939-3p, hsa-miR-582-5p, hsa-miR-6504-3p, hsa-miR-548n,
hsa-miR-496, hsa-miR-144-3p, hsa-miR-548c-5p, hsa-miR-559, hsa-miR-548bb-5p, hsa-miR-548aq-5p, hsa-miR-548x-3p, hsa-miR-124-3p, hsa-miR-548bb-3p, hsa-miR-4724-5p, hsa-miR-30e-5p, hsa-miR-122b-5p, hsa-miR-548ab, hsa-miR-4645-5p, hsa-miR-3151-3p, hsa-miR-365b-3p, hsa-miR-6787-3p, hsa-miR-548as-5p, hsa-miR-410-3p, hsa-miR-4641, hsa-miR-548ay-5p, hsa-miR-548t-3p, hsa-miR-432-3p, hsa-miR-6771-3p, hsa-miR-188-3p,
hsa-miR-4423-5p, hsa-miR-661, hsa-miR-196a-3p, hsa-miR-1279, hsa-miR-548ae-3p, hsa-miR-6817-3p, hsa-miR-1285-3p, hsa-miR-548c-3p, hsa-miR-766-3p, hsa-miR-548o-5p, hsa-miR-3152-5p, hsa-miR-30b-5p, hsa-miR-548b-5p, hsa-miR-5189-5p, hsa-miR-5586-3p, hsa-miR-612, hsa-miR-548ap-3p, hsa-miR-6504-5p, hsa-miR-19b-3p, hsa-miR-192-5p, hsa-miR-4793-3p, hsa-miR-548am-5p, hsa-miR-7110-3p, hsa-miR-605-5p, hsa-miR-656-5p,
hsa-miR-6873-3p, hsa-miR-215-5p, hsa-miR-548ac, hsa-miR-7703, hsa-miR-4670-3p, hsa-miR-198, hsa-miR-548ah-3p, hsa-miR-6720-5p, hsa-miR-6781-3p, hsa-miR-548a-5p, hsa-miR-548t-5p, hsa-miR-3912-5p, hsa-miR-548j-5p, hsa-miR-548aj-3p, hsa-miR-548ap-5p, hsa-miR-30a-5p, hsa-miR-4252, hsa-miR-130b-3p, hsa-miR-885-5p, hsa-miR-6860, hsa-miR-4727-3p, hsa-miR-6836-3p, hsa-miR-548z, hsa-miR-3187-5p, hsa-miR-3942-3p,
hsa-miR-5583-5p, hsa-miR-548ak, hsa-miR-4673, hsa-miR-548d-3p, hsa-miR-153-3p, hsa-miR-3681-5p, hsa-miR-548aa, hsa-miR-548j-3p, hsa-miR-320a-3p, hsa-miR-30c-5p, hsa-miR-548au-5p, hsa-miR-149-5p, hsa-miR-6512-3p, hsa-miR-6849-5p, hsa-miR-4794, hsa-miR-548w, hsa-miR-548az-5p, hsa-miR-548am-3p, hsa-miR-6849-3p, hsa-miR-3129-3p, hsa-miR-2682-3p, hsa-miR-508-5p

microRNA set: male sex determination (GO:0030238)
